positive regulation of mesenchymal stem cell differentiation
Sus scrofa, Gene Ontology annotations

Any process that activates or increases the frequency, rate or extent of mesenchymal stem cell differentiation.

Identifier: GO:2000741
Parent terms: is a positive regulation of stem cell differentiation; is a regulation of mesenchymal stem cell differentiation
Regulates: positively regulates mesenchymal stem cell differentiation
Aspect: biological process
Evidence codes: IEA electronic annotation; ISS sequence or structural similarity

Genes annotated directly (4):
- NR6A1 (nuclear receptor subfamily 6 group A member 1): involved in, IEA
- SOX5 (SRY-box transcription factor 5): involved in, IEA
- SOX6 (SRY-box transcription factor 6): involved in, IEA
- SOX9 (SRY-box transcription factor 9): involved in, IEA; ISS
